MINK1
Homo sapiens, miEAA, miRTarBase mature

microRNAs (99):
- hsa-miR-106a-5p
- hsa-miR-106b-5p
- hsa-miR-1247-3p
- hsa-miR-1275
- hsa-miR-1291
- hsa-miR-1296-3p
- hsa-miR-1301-3p
- hsa-miR-1321
- hsa-miR-149-3p
- hsa-miR-1538
- hsa-miR-15a-5p
- hsa-miR-15b-3p
- hsa-miR-15b-5p
- hsa-miR-16-5p
- hsa-miR-17-5p
- hsa-miR-186-5p
- hsa-miR-18a-3p
- hsa-miR-194-3p
- hsa-miR-195-5p
- hsa-miR-20a-5p
- hsa-miR-20b-5p
- hsa-miR-214-3p
- hsa-miR-222-3p
- hsa-miR-302a-3p
- hsa-miR-302b-3p
- hsa-miR-302c-3p
- hsa-miR-302d-3p
- hsa-miR-302e
- hsa-miR-3153
- hsa-miR-3160-5p
- hsa-miR-3173-5p
- hsa-miR-3179
- hsa-miR-3180
- hsa-miR-3180-3p
- hsa-miR-3184-5p
- hsa-miR-3185
- hsa-miR-3196
- hsa-miR-3202
- hsa-miR-3609
- hsa-miR-3619-5p
- hsa-miR-3646
- hsa-miR-3662
- hsa-miR-372-3p
- hsa-miR-373-3p
- hsa-miR-3942-3p
- hsa-miR-423-5p
- hsa-miR-424-5p
- hsa-miR-4260
- hsa-miR-4270
- hsa-miR-4291
- hsa-miR-4441
- hsa-miR-450a-2-3p
- hsa-miR-4519
- hsa-miR-4525
- hsa-miR-4665-5p
- hsa-miR-4728-5p
- hsa-miR-4739
- hsa-miR-4745-3p
- hsa-miR-4747-5p
- hsa-miR-4756-5p
- hsa-miR-4796-3p
- hsa-miR-487b-3p
- hsa-miR-497-5p
- hsa-miR-5010-5p
- hsa-miR-5196-5p
- hsa-miR-519d-3p
- hsa-miR-520a-3p
- hsa-miR-520b-3p
- hsa-miR-520c-3p
- hsa-miR-520d-3p
- hsa-miR-520e-3p
- hsa-miR-520f-3p
- hsa-miR-526b-3p
- hsa-miR-548ah-5p
- hsa-miR-5572
- hsa-miR-583
- hsa-miR-625-5p
- hsa-miR-671-5p
- hsa-miR-6733-5p
- hsa-miR-6739-5p
- hsa-miR-6740-5p
- hsa-miR-6751-5p
- hsa-miR-6752-3p
- hsa-miR-6754-5p
- hsa-miR-6775-3p
- hsa-miR-6783-5p
- hsa-miR-6785-5p
- hsa-miR-6799-3p
- hsa-miR-6803-5p
- hsa-miR-6816-5p
- hsa-miR-6838-5p
- hsa-miR-6883-5p
- hsa-miR-7109-5p
- hsa-miR-744-5p
- hsa-miR-760
- hsa-miR-761
- hsa-miR-922
- hsa-miR-92a-3p
- hsa-miR-93-5p
